Organism: Mus musculus
Source: TFLink, small- and large-scale evidence (part 1 of 2)

Targets (5510):
1500011B03Rik, 1700020L13Rik, 1700025C18Rik, 1700064H15Rik, 1700069L16Rik, 1810024B03Rik, 2010315B03Rik, 2200002D01Rik, 2200002J24Rik, 2310009B15Rik, 2310034G01Rik, 2310061I04Rik, 2410002F23Rik, 2610008E11Rik, 2610318N02Rik, 2700049A03Rik, 3110070M22Rik, 3425401B19Rik, 4930507D05Rik, 4930519G04Rik, 4930523C07Rik, 4930535I16Rik, 4930558K02Rik, 4933424G06Rik, 4933427D06Rik,
4933430I17Rik, 6330409D20Rik, 6430550D23Rik, 6820408C15Rik, 9130230L23Rik, 9930022D16Rik, A130057D12Rik, A230072I06Rik, A330017A19Rik, A730061H03Rik, A830005F24Rik, A930002H24Rik, Aacs, Aak1, Aanat, Aars1, Aarsd1, Aasdh, Aasdhppt, Aatf, Aatk, Abca17, Abca2, Abca3, Abca4,
Abca5, Abcb5, Abcb6, Abcb8, Abcb9, Abcc10, Abcc5, Abcc6, Abcf1, Abcf3, Abcg3, Abcg4, Abhd12, Abhd13, Abhd14b, Abhd15, Abhd17b, Abhd2, Abhd5, Abhd6, Abi2, Abi3, Abitram, Abl1, Abl2,
Ablim1, Ablim2, Abr, Abtb1, Abtb2, Acaa1a, Acaa2, Acaca, Acad10, Acad11, Acad12, Acad8, Acad9, Acadl, Acadsb, Acadvl, Acap1, Acap3, Acat2, Acbd4, Acbd6, Acd, Acin1, Ackr2, Aco2,
Acot11, Acot12, Acot2, Acox3, Acp1, Acp4, Acsf3, Acsl1, Acsl6, Actb, Actg1, Actl6a, Actl6b, Actr1b, Actr3, Actr6, Adam15, Adam19, Adam3, Adam32, Adamdec1, Adamts12, Adamts14, Adamts17, Adamts4,
Adamts5, Adamts7, Adamtsl4, Adamtsl5, Adap1, Adap2, Adar, Adarb1, Adat3, Adck1, Adcy10, Adcy3, Adcy6, Add1, Adgrb1, Adgrf3, Adgrg1, Adgrl3, Adgrl4, Adnp, Adora3, Adpgk, Adprm, Adprs, Adra2b,
Adra2c, Adrb1, Adrm1, Adsl, Adss1, Afg2a, Afg3l1, Afmid, Agap3, Agbl2, Agl, Ago4, Agpat1, Agpat3, Agpat5, Agrn, Agtpbp1, Agtrap, Ahctf1, Ahcy, Ahcyl1, Ahrr, Ahsa2, Ahsg, AI854703,
Aicda, Aif1, Aif1l, Aifm3, Aim2, Aip, Airim, Ak1, Ak5, Ak9, Akap10, Akap11, Akap13, Akap8, Akap9, Akna, Akr1b10, Akt1, Akt1s1, Akt3, Aldh18a1, Aldh1b1, Aldh1l2, Aldh3a2, Aldh7a1,
Aldh8a1, Aldoa, Aldoc, Alg11, Alg2, Alg5, Alg8, Alg9, Alkbh1, Alkbh3, Alkbh4, Alkbh7, Alms1, Alox12e, Alox15, Alox5, Alox5ap, Aloxe3, Alpk1, Alpl, Alppl2, Amdhd1, Amdhd2, Amigo1, Ampd1,
Ampd3, Amz1, Anapc13, Anapc4, Anapc5, Anapc7, Ang, Angptl1, Angptl2, Angptl3, Ank1, Ankdd1a, Ankdd1b, Ankfy1, Ankhd1, Ankib1, Ankle1, Ankrd10, Ankrd13a, Ankrd13c, Ankrd13d, Ankrd16, Ankrd17, Ankrd24, Ankrd35,
Ankrd39, Ankrd44, Ankrd46, Ankrd48, Ankrd6, Ankrd61, Anks1, Ankub1, Ankzf1, Anln, Ano6, Ano8, Ano9, Anp32b, Anp32e, Anpep, Anxa2, Anxa4, Ap1ar, Ap1g2, Ap1m1, Ap2a2, Ap3b1, Ap3b2, Ap3m1,
Ap3m2, Ap3s2, Ap4m1, Ap4s1, Ap5s1, Ap5z1, Apbb1ip, Apbb2, Apbb3, Apex1, Aph1b, Apmap, Apobec3, Apobec4, Apoc2, Apol6, Apol7a, Apol8, Appbp2, Appl2, Aptx, Aqp3, Aqp5, Aqp7, Aqp9,
Arap1, Arf1, Arf4, Arfgap2, Arfgef2, Arfgef3, Arfrp1, Arg2, Arhgap1, Arhgap10, Arhgap12, Arhgap17, Arhgap18, Arhgap21, Arhgap22, Arhgap23, Arhgap25, Arhgap26, Arhgap27, Arhgap31, Arhgap8, Arhgap9, Arhgef1, Arhgef10l, Arhgef15,
Arhgef2, Arhgef39, Arhgef7, Arid1a, Arid1b, Arid2, Arid3a, Arid4a, Arih1, Ark2n, Arl1, Arl10, Arl11, Arl15, Arl16, Arl2, Arl4a, Arl5b, Arl6, Arl6ip1, Arl6ip6, Armc10, Armc3, Armc5, Armc6,
Armc9, Armcx1, Armcx4, Arpc1a, Arpc2, Arpc3, Arrb2, Arrdc1, Arrdc3, Arsg, Arsk, Art3, Arvcf, Asah1, Asb1, Asb15, Asb18, Asb7, Asb8, Asf1b, Asgr1, Asic3, Asl, Asnsd1, Aspdh,
Asph, Aspm, Aspscr1, Ass1, Astl, Asxl2, Asxl3, Atad2b, Ate1, Atf3, Atf5, Atf7, Atf7ip, Atg10, Atg16l2, Atg2a, Atg4c, Atg5, Atg7, Atg9a, Atic, Atl3, Atmin, Atn1, Atosa,
Atosb, Atp10b, Atp11a, Atp11b, Atp13a2, Atp13a3, Atp13a4, Atp1a1, Atp1b2, Atp2a1, Atp2a3, Atp2b4, Atp4a, Atp5f1a, Atp5f1c, Atp5f1e, Atp5if1, Atp5mc1, Atp5mc2, Atp5mc3, Atp5me, Atp5mk, Atp6ap1l, Atp6v0a1, Atp6v0a2,
Atp6v0c, Atp6v0e, Atp6v1b2, Atp6v1c1, Atp6v1d, Atp6v1f, Atp6v1g1, Atp6v1g2, Atp7a, Atp7b, Atp8a1, Atp8b2, Atp8b4, Atp9a, Atpaf1, Atpaf2, Atrip, Atrn, Atrx, Atxn1l, Atxn2, Atxn7l1, Atxn7l2, Atxn7l3, AU040320,
AU041133, Auh, Aurka, Aurkaip1, Aurkb, Avpr1b, Avpr2, Axin1, Axl, AY074887, Azin1, B230307C23Rik, B3galt4, B3galt5, B3gat3, B3gnt2, B3gnt7, B4galt3, B4galt5, B4galt7, B9d1, Baalc, Babam1, Babam2, Bace1,
Bad, Bag1, Bag6, Bahd1, Baiap3, Bambi, Banf1, Bank1, Banp, Barx2, Batf2, Batf3, Baz1a, Baz2b, BB014433, Bbc3, Bbof1, Bbs12, Bbs2, Bbs5, Bbs9, Bbx, BC024139, BC024978, BC025920,
BC029722, BC034090, BC049762, BC051142, Bcas1, Bcas2, Bcas3, Bcat2, Bckdha, Bcl2, Bcl2a1b, Bcl2l10, Bcl2l12, Bcl2l13, Bcl2l14, Bcl3, Bcl7c, Bcl9, Bclaf3, Bcor, Bdh1, Bdh2, Bdp1, Best1, Best3,
Bet1l, Bhlhe41, Bicc1, Bicdl1, Bin2, Blcap, Bltp1, Blvrb, Blzf1, Bmal1, Bmp8b, Bmpr1b, Bms1, Bnip1, Bnip3, Bod1, Bola1, Bola2, Bola3, Boll, Bora, Borcs5, Borcs7, Bphl, Bpi,
Bpifa5, Bpifb9a, Bpnt1, Bptf, Brap, Brat1, Brd1, Brd3, Brd7, Brd9, Bri3, Brme1, Brms1, Brpf1, Brsk2, Brwd1, Bsdc1, Bsn, Bst2, Btbd10, Btbd8, Btbd9, Btd, Btf3, Btg4,
Btn2a2, Btnl2, Bub1b, Bud13, Bud23, C1d, C1qbp, C1ql1, C1ql2, C1qtnf12, C1rl, C1s1, C2, C2cd2, C2cd3, C2cd4b, C2cd5, C4bp, C5ar2, Ca12, Ca13, Ca14, Caap1, Cab39l, Cabin1,
Cables2, Cabp1, Cabp7, Cacna1a, Cacna1c, Cacna1h, Cacna1s, Cacng5, Cacul1, Cad, Cadm4, Cadps2, Cage1, Calhm1, Calhm3, Calm1, Calm2, Calm3, Caln1, Calr, Calr3, Calu, Caly, Camk1, Camk2a,
Camk2d, Camkmt, Camta2, Capn1, Capn13, Capn15, Capn2, Capn5, Caprin1, Caprin2, Capzb, Card10, Carm1, Carmil1, Carmil2, Cars1, Cars2, Casc3, Casd1, Caskin2, Casp1, Casp8, Casp8ap2, Casq1, Casr,
Cass4, Catsper1, Catsper2, Catsperd, Catspere2, Catsperg1, Cbfa2t2, Cbfa2t3, Cbl, Cblc, Cblif, Cbr3, Cbr4, Cbs, Cbx1, Cbx7, Cby1, Cby3, Cc2d1a, Cc2d1b, Ccar1, Ccar2, Ccdc107, Ccdc116, Ccdc12,
Ccdc125, Ccdc127, Ccdc136, Ccdc137, Ccdc146, Ccdc162, Ccdc163, Ccdc169, Ccdc17, Ccdc170, Ccdc174, Ccdc18, Ccdc184, Ccdc191, Ccdc28a, Ccdc30, Ccdc33, Ccdc34, Ccdc38, Ccdc40, Ccdc43, Ccdc50, Ccdc57, Ccdc59, Ccdc61,
Ccdc62, Ccdc63, Ccdc66, Ccdc69, Ccdc71l, Ccdc78, Ccdc7b, Ccdc86, Ccdc93, Ccl12, Ccl22, Ccl25, Ccl26, Ccl5, Ccnb2, Ccnd2, Ccnd3, Ccne1, Ccng1, Ccnh, Ccni, Ccnl1, Ccnl2, Ccny, Ccp110,
Ccpg1, Ccr1, Ccr6, Ccr9, Ccser2, Cct8l1, Ccz1, Cd164l2, Cd1d1, Cd200r1, Cd200r4, Cd24a, Cd2ap, Cd37, Cd44, Cd47, Cd48, Cd59a, Cd63, Cd68, Cd69, Cd70, Cd82, Cd9, Cdadc1,
Cdan1, Cdc14a, Cdc16, Cdc25b, Cdc26, Cdc34, Cdc34b, Cdc37l1, Cdc42bpb, Cdc42ep3, Cdc42se1, Cdc42se2, Cdc45, Cdc6, Cdc7, Cdca2, Cdca3, Cdcp1, Cdcp2, Cdh23, Cdh24, Cdhr4, Cdip1, Cdk1, Cdk11b,
Cdk13, Cdk19, Cdk2ap1, Cdk2ap2, Cdk4, Cdk5rap2, Cdk5rap3, Cdk7, Cdk8, Cdkl1, Cdkn1a, Cdon, Cds2, Cdt1, Cdv3, Cdx1, Cebpzos, Celf2, Celsr2, Celsr3, Cenpf, Cenph, Cenpk, Cenpl, Cenpn,
Cenpo, Cenpv, Cenpx, Cep104, Cep126, Cep128, Cep131, Cep162, Cep164, Cep170, Cep19, Cep20, Cep250, Cep41, Cep55, Cep57l1, Cep63, Cep70, Cep76, Cep83, Cep85, Cep89, Cep95, Cerk, Cers2,
Ces1f, Ces2a, Cetn3, Cfap100, Cfap184, Cfap206, Cfap210, Cfap300, Cfap410, Cfap45, Cfap46, Cfap52, Cfap54, Cfap58, Cfap97, Cfap97d1, Cflar, Cftr, Cggbp1, Cgn, Cgref1, Cgrrf1, Chac1, Chadl, Chchd2,
Chchd3, Chchd4, Chchd5, Chchd7, Chd2, Chd5, Chd7, Chd8, Chd9, Chek2, Cherp, Chfr, Chi3l1, Chid1, Chka, Chmp2b, Chp1, Chp2, Chpt1, Chrdl2, Chrm5, Chrnb1, Chrnb2, Chst14, Chst15,
Chtf18, Chtf8, Ciao2a, Ciao2b, Ciapin1, Ciart, Cib1, Cib2, Cibar2, Cidea, Ciita, Cimip2a, Cimip2b, Cimip5, Cinp, Cipc, Cirbp, Cirsr, Cish, Cit, Ciz1, Ckm, Clasp1, Clcc1, Clcf1,
Clcn2, Clcn3, Clcn4, Clcn6, Clcn7, Clcnka, Clcnkb, Cldn12, Cldn34b4, Clec16a, Clec4a3, Clec4g, Clic1, Clic3, Clip1, Clk1, Clk4, Clmp, Cln3, Cln5, Clnk, Clns1a, Clock, Clpx, Clspn,
Clstn1, Clstn2, Cltb, Cltc, Clybl, Cmah, Cmas, Cmc2, Cmip, Cmklr1, Cmtm6, Cmtm7, Cmtr2, Cnbd2, Cnbp, Cngb1, Cnih3, Cnih4, Cnnm2, Cnot3, Cnot6l, Cnot7, Cnot8, Cnppd1, Cnpy1,
Cnpy2, Cnpy3, Cnpy4, Cnr2, Cntrl, Cntrob, Coa4, Coa5, Coa7, Cog1, Cog2, Cog6, Cog8, Coil, Col11a2, Col12a1, Col14a1, Col16a1, Col1a2, Col24a1, Col27a1, Col2a1, Col6a1, Col7a1, Col9a1,
Colq, Commd1, Commd10, Commd1b, Commd2, Commd6, Commd7, Commd8, Commd9, Comt, Comtd1, Copb1, Copb2, Cope, Copg1, Copg2, Coprs, Cops3, Cops4, Cops7b, Cops8, Coq10b, Coq5, Coq6, Coq8a,
Coro1a, Coro1c, Cox15, Cox20, Cox4i1, Cox5b, Cox5b-ps, Cox7a1, Cox7a2, Cox7a2l, Cox7c, Cox8a, Coxfa4, Cp, Cpa2, Cpd, Cplane1, Cplane2, Cpm, Cpne1, Cpne5, Cpne6, Cpox, Cpsf3, Cpsf4,
Cpsf7, Cpt1a, Cracr2a, Crat, Crb2, Crbn, Creb1, Creb5, Crebzf, Creg1, Crem, Crip1, Cript, Crkl, Crlf1, Crnn, Crocc, Crot, Crppa, Crtap, Crtc2, Cry1, Cry2, Cryba1, Cryba4,
Crybb1, Crygn, Cryl1, Csf2ra, Csnk1e, Csnk1g2, Csnk2b, Cspp1, Csrp3, Cstb, Cstf1, Cstf3, Ct45a, Ctbp1, Ctbs, Ctc1, Ctdnep1, Ctdp1, Ctdsp2, Ctdspl, Ctdspl2, Cth, Ctnnal1, Ctnnbl1, Ctns,
Ctps1, Ctsa, Ctsb, Ctsd, Ctsf, Ctsh, Cttn, Cttnbp2nl, Ctu2, Ctxnd2, Cuedc1, Cuedc2, Cul3, Cul4a, Cul9, Cuta, Cutc, Cux1, Cwc22, Cwc27, Cwf19l1, Cx3cl1, Cxcr6, Cyb561a3, Cyb5a,
Cyb5d1, Cyb5r1, Cyb5r2, Cyb5r3, Cyb5rl, Cybc1, Cycs, Cygb, Cyp11a1, Cyp11b1, Cyp1b1, Cyp20a1, Cyp2ab1, Cyp2c70, Cyp2d9, Cyp2j7, Cyp2r1, Cyp2s1, Cyp39a1, Cyp4f16, Cyp4v3, Cyp51, Cys1, Cysrt1, Cyth1,
Cyth3, Cyyr1, Czib, D130043K22Rik, D17H6S53E, D3Ertd751e, D5Ertd579e, D630045J12Rik, D930048N14Rik, Dact3, Dapp1, Dars2, Dazap1, Dbf4, Dbp, Dbt, Dbx1, Dcaf10, Dcaf11, Dcaf12, Dcaf17, Dcaf4, Dcaf6, Dcaf8, Dcc,
Dcdc2a, Dck, Dclk3, Dcp1a, Dcpp3, Dctn1, Dctn2, Dctn5, Dctn6, Dcun1d1, Dcun1d3, Dcun1d4, Ddah1, Ddias, Ddit3, Ddx1, Ddx10, Ddx11, Ddx21, Ddx31, Ddx41, Ddx43, Ddx46, Ddx49, Ddx50,
Ddx51, Ddx54, Ddx55, Ddx56, Ddx60, Deaf1, Decr1, Dedd2, Def8, Degs1l, Dele1, Dennd11, Dennd1b, Dennd3, Dennd4b, Dennd5a, Dennd5b, Dennd6b, Depdc1b, Depdc5, Deptor, Derpc, Desi1, Desi2, Deup1,
Dexi, Dgat1, Dgcr6, Dgka, Dgkd, Dgkg, Dgkz, Dguok, Dhcr24, Dhcr7, Dhdds, Dhdh, Dhodh, Dhrs1, Dhrs11, Dhrs2, Dhx15, Dhx30, Dhx35, Dhx40, Dhx9, Diablo, Diaph3, Dido1, Dip2a,
Dip2b, Dis3l, Dis3l2, Disp2, Dixdc1, Dkc1, Dkkl1, Dlec1, Dleu7, Dlg3, Dlg4, Dlgap2, Dll1, Dll4, Dlst, Dlx1, Dlx2, Dlx6, Dmap1, Dmbx1, Dmc1, Dmkn, Dmpk, Dmtf1, Dmwd,
Dmxl1, Dnaaf10, Dnaaf4, Dnah10, Dnah14, Dnah17, Dnah2, Dnah7a, Dnai2, Dnaja1, Dnajb1, Dnajb11, Dnajb12, Dnajb14, Dnajb6, Dnajc1, Dnajc11, Dnajc13, Dnajc15, Dnajc17, Dnajc30, Dnajc7, Dnajc8, Dnal4, Dnase1,
Dnase1l1, Dnase2a, Dnm1, Dnm1l, Dnm3, Dnmt1, Dnmt3a, Dnmt3b, Dnmt3l, Dnttip1, Dnttip2, Dock1, Dock3, Dock9, Dok2, Dok4, Dok7, Dolpp1, Dpcd, Dpf1, Dpf2, Dph3, Dph5, Dph6, Dpm2,
Dpm3, Dpp4, Dpy19l1, Dpy19l3, Dpys, Dpysl3, Dpysl4, Dpysl5, Dram1, Drc11, Drc3, Drc8, Drgx, Drosha, Drp2, Dsc1, Dscc1, Dsg2, Dsn1, Dsp, Dst, Dstyk, Dtd1, Dtnb, Dtx1,
Dtx4, Dus1l, Dus2, Dus4l, Dusp1, Dusp11, Dusp13, Dusp14, Dusp3, Dusp6, Dusp7, Dux, Duxf3, Duxf4, Dvl1, Dvl2, Dxo, Dync1h1, Dync2h1, Dync2li1, Dynlrb1, Dynlt1, Dynlt2b, Dynlt5, Dyrk1b,
Dysf, Dzip3, E2f3, Eaf1, Eaf2, Ebf1, Ebf3, Ebf4, Ecel1, Echdc2, Echs1, Eci1, Eci2, Edc4, Edem2, Eef1akmt1, Eef1akmt2, Eef1akmt3, Eef1d, Eef2k, Eefsec, Efcab5, Efcc1, Efna1, Efna2,
Egf, Egfem1, Egfl7, Egr1, Ehd1, Ehd2, Ehd4, Ehhadh, Ehmt1, Ehmt2, Eif2ak2, Eif2b1, Eif2b3, Eif2b4, Eif2b5, Eif2s1, Eif3b, Eif3e, Eif3g, Eif3i, Eif4a1, Eif4e, Eif4e2, Eif4e3, Eif4g1,
Eif4g3, Eif5a, Eif5b, Elac2, Elapor2, Elavl1, Elf1, Elf3, Elk1, Ell3, Elmo2, Elmod2, Eln, Eloa, Elof1, Elovl1, Elp1, Elp2, Emc1, Emc3, Emc8, Emc9, Emilin3, Eml2, Eml3,
Emx1, Enah, Enc1, Endou, Endov, Engase, Eno2, Enoph1, Enpp3, Enthd1, Entpd1, Entpd7, Eogt, Epb41, Epb41l4b, Epb42, Epc1, Epcam, Epha2, Epha7, Ephb1, Ephb2, Ephb6, Ephx1, Ephx3,
Epn1, Epo, Eprs1, Eps15l1, Eral1, Erap1, Erbb2, Ercc1, Ercc2, Ercc5, Ercc6l2, Ercc8, Ergic1, Ergic3, Erich1, Erich2, Erich5, Erlin1, Ermp1, Erv3, Esco1, Esf1, Esp6, Espl1, Esr2,
Esrp2, Esrra, Esrrb, Ess2, Esyt1, Esyt3, Etaa1, Etf1, Etfb, Etfbkmt, Etfdh, Etnk2, Ets2, Etv4, Etv5, Etv6, Evi5, Evi5l, Exoc1, Exoc2, Exoc5, Exoc6, Exoc7, Exog, Exosc1,
Exosc3, Exosc4, Exosc5, Exosc8, Extl2, Eya1, Eya2, Ezh2, F11, Fa2h, Faap20, Faap24, Fadd, Fads1, Fads2, Faf1, Faf2, Fahd1, Faim, Fam110b, Fam111a, Fam114a2, Fam120a, Fam120b, Fam131c,
Fam13a, Fam151b, Fam161b, Fam167b, Fam171a2, Fam184a, Fam185a, Fam193a, Fam20b, Fam216a, Fam221a, Fam227a, Fam227b, Fam228b, Fam229b, Fam234a, Fam234b, Fam240a, Fam241a, Fam241b, Fam3a, Fam3c, Fam43a, Fam76b, Fam81a,
Fam8a1, Fam98a, Fam98b, Fam98c, Fanca, Fancc, Fancd2, Fance, Fancf, Fancg, Fanci, Fancl, Fank1, Far1, Farsa, Fasn, Fastk, Fastkd2, Fastkd3, Fau, Fbf1, Fbh1, Fbln1, Fbln2, Fbln5,
Fbrsl1, Fbxl12, Fbxl13, Fbxl18, Fbxl21, Fbxl3, Fbxl4, Fbxl9, Fbxo10, Fbxo11, Fbxo16, Fbxo2, Fbxo22, Fbxo24, Fbxo25, Fbxo27, Fbxo32, Fbxo4, Fbxo44, Fbxo6, Fbxo7, Fbxw10, Fbxw11, Fbxw2, Fbxw9,
Fcer1a, Fcgr2b, Fchsd2, Fcmr, Fcrlb, Fdft1, Fech, Fem1a, Fem1b, Fer1l4, Fermt1, Ferry3, Fev, Fgd3, Fgd6, Fgf2, Fgf20, Fgfr1, Fgfr4, Fgfrl1, Fggy, Fgr, Fh1, Fhad1, Fhip2b,
Fhod3, Ficd, Fig4, Filip1, Filip1l, Fimp1, Fis1, Fiz1, Fkbp11, Fkbp1a, Fkbp5, Fkbp8, Fkrp, Flii, Flot1, Flot2, Flt1, Flt3l, Fmn1, Fmnl3, Fn1, Fn3krp, Fnbp1, Fnbp1l, Fnd3c2,
Fndc10, Fndc7, Fnip1, Fnip2, Focad, Folr1, Folr2, Fosl1, Foxe3, Foxf1, Foxj1, Foxj3, Foxk2, Foxn4, Foxo3, Foxp1, Foxp4, Foxred1, Foxred2, Foxs1, Frg1, Frmd4a, Frmd4b, Frmd5, Fscn2,
Fsip1, Fstl3, Fstl4, Fto, Ftsj1, Ftsj3, Fubp3, Fuca1, Fus, Fut1, Fuz, Fxn, Fyn, Fyttd1, Fzd8, G3bp1, G6pdx, Gaa, Gabbr1, Gabbr2, Gabpb1, Gabpb2, Gabra2, Gabrb3, Gadd45b,
Gak, Gale, Galk1, Galnt10, Galnt2, Galnt6, Galnt9, Galp, Galr3, Galt, Gamt, Gapdh, Gar1, Garin1a, Garin1b, Garnl3, Gart, Gas2, Gas2l3, Gata3, Gata3un, Gata4, Gata6, Gatad2a, Gatad2b,
Gatb, Gatm, Gbf1, Gbp2, Gbp4, Gbp5, Gbx1, Gca, Gcat, Gcc1, Gcc2, Gcdh, Gcfc2, Gchfr, Gclc, Gclm, Gde1, Gdf15, Gdf2, Gdf6, Gdf9, Gdi2, Gdpd4, Get1, Get3,
Get4, Gfap, Gfer, Gfm2, Gfod1, Gfpt1, Gfpt2, Gga1, Gga2, Ggact, Ggct, Ggnbp1, Ggt1, Ggt7, Ggta1, Gid4, Gid8, Gigyf1, Gimap7, Gin1, Ginm1, Gipc1, Gipc2, Gipc3, Git1,
Git2, Gja4, Gk5, Gla, Glb1l, Glce, Glmn, Glmp, Glod4, Glrx2, Glrx5, Gls, Gls2, Glt6d2, Glt8d2, Gltp, Glyctk, Glyr1, Gm10160, Gm10190, Gm10217, Gm10295, Gm10382, Gm10392, Gm10643,
Gm10644, Gm10699, Gm10715, Gm10717, Gm10718, Gm10719, Gm10720, Gm10722, Gm10778, Gm11027, Gm11042, Gm11077, Gm11168, Gm12258, Gm13889, Gm17324, Gm17535, Gm19345, Gm20390, Gm20422, Gm20662, Gm20696, Gm20715, Gm21969, Gm21976,
Gm21985, Gm21992, Gm26566, Gm28036, Gm28041, Gm28047, Gm28051, Gm28053, Gm28539, Gm29094, Gm29427, Gm2a, Gm3086, Gm3336, Gm37388, Gm42878, Gm43191, Gm43552, Gm44501, Gm44503, Gm5105, Gm5113, Gm5134, Gm5142, Gm5431,
Gm5447, Gm5475, Gm5617, Gm7008, Gm826, Gm8369, Gm867, Gm9925, Gm9949, Gm9958, Gm9978, Gmcl1, Gmds, Gmeb1, Gmeb2, Gmfb, Gmfg, Gmnn, Gna12, Gna15, Gnai2, Gnai3, Gnao1, Gnat1, Gnaz,
Gnb1, Gnb1l, Gnb2, Gnb5, Gne, Gng4, Gngt2, Gnpnat1, Gnptab, Gnptg, Golga1, Golga2, Golga4, Golga7, Golga7b, Golim4, Golm1, Golm2, Gon7, Gorasp1, Gosr2, Gpaa1, Gpalpp1, Gpam, Gpank1,
Gpat3, Gpatch1, Gpatch3, Gpatch4, Gpc1, Gpc5, Gpcpd1, Gpd1l, Gphn, Gphr, Gpi1, Gpihbp1, Gpn3, Gpr137, Gpr139, Gpr146, Gpr15, Gpr176, Gpr18, Gpr180, Gpr183, Gpr19, Gpr20, Gpr25, Gpr3,
Gpr55, Gpr88, Gprasp3, Gprc5b, Gps1, Gps2, Gpsm1, Gpt2, Gpx1, Gpx3, Gpx4, Gpx8, Gramd1a, Gramd1b, Gramd1c, Grap, Grb10, Grb7, Grid2ip, Grin1, Grin3b, Grk2, Grk3, Grm1, Grn,
Grwd1, Gsap, Gsk3a, Gsk3b, Gsr, Gss, Gsta2, Gstm4, Gstm6, Gsto2, Gstp3, Gstt3, Gtf2a1, Gtf2e1, Gtf2h1, Gtf2h2, Gtf2h3, Gtf2i, Gtf2ird1, Gtpbp10, Gtpbp2, Gtpbp6, Gucd1, Guk1, Gys1,
Gzmk, Gzmm, H13, H1f4, H2-Ab1, H2-DMa, H2-DMb1, H2-DMb2, H2-Eb1, H2-M10.2, H2-M3, H2-Oa, H2-Ob, H2-Q4, H2-Q7, H2-T24, H2ac11, H2ac13, H2ac18, H2ac22, H2ac23, H2ac4, H2ac6, H2ac7, H2ac8,
H2az1, H2bc12, H2bc4, H2bc7, H2bc9, H3-3a, H3c2, H4c1, Habp4, Hacd2, Hacl1, Hadha, Hadhb, Hagh, Haghl, Hamp, Hand2, Hap1, Hapln2, Hapln4, Hars1, Hars2, Hat1, Haus2, Haus4,
Haus5, Haus8, Hbb-bh2, Hbb-bs, Hcfc1r1, Hcls1, Hcn1, Hcrtr2, Hdac10, Hdac4, Hdac5, Hdac7, Hdgf, Hdgfl2, Hdhd3, Hdhd5, Hdlbp, Heatr5b, Hebp2, Hectd4, Heg1, Helq, Helz, Hemk2, Herc1,
Herc6, Herpud2, Hes1, Hes6, Hexd, Hexim2, Heyl, Hfe, Hgs, Hhatl, Hhex, Hhipl1, Hibadh, Hic2, Higd2a, Hilpda, Hinfp, Hip1r, Hipk1, Hipk2, Hipk3, Hira, Hist1h2ap, Hivep2, Hk1,
Hlcs, Hltf, Hmbox1, Hmces, Hmcn2, Hmg20a, Hmga1, Hmgb1, Hmgcr, Hmgn1, Hmgn3, Hmmr, Hmox1, Hmx2, Hnf1b, Hnrnpa1, Hnrnpa2b1, Hnrnpdl, Hnrnpf, Hnrnph1, Hnrnph2, Hnrnpl, Hnrnpll, Hnrnpr, Hnrnpu,
Hnrnpul1, Homer1, Homez, Hormad1, Hoxa3, Hoxc5, Hoxc9, Hpca, Hpcal1, Hpcal4, Hpd, Hpn, Hps4, Hps5, Hpse, Hrg, Hs1bp3, Hs3st2, Hsd11b1, Hsd11b2, Hsd17b11, Hsd17b4, Hsd17b7, Hsf2, Hsf2bp,
Hsf4, Hsh2d, Hsp90b1, Hspa12b, Hspa13, Hspa4l, Hspa5, Hspa9, Hspg2, Hsph1, Htatsf1, Htr1d, Htr2c, Htra1, Htra3, Htra4, Hvcn1, Hyal3, Hycc1, Hyls1, Hyou1, Hypk, Iars1, Ibtk, Icam2,
Ice2, Icmt, Id3, Idh2, Idi1, Idnk, Ido1, Iffo1, Ifi35, Ifi44l, Ifih1, Ifit1bl1, Ifitm6, Ifna4, Ifnar2, Ifngr1, Ifngr2, Ifrd1, Ifrd2, Ift122, Ift140, Ift172, Ift22, Ift38, Ift52,
Ift54, Ift57, Ift80, Ift81, Ift88, Iftap, Igdcc3, Igf1, Igfbp4, Ighj4, Ighmbp2, Igkv12-38, Igkv2-112, Igkv6-13, Iglv3, Igsf6, Igsf8, Igsf9, Igtp, Ikbkg, Ikzf5, Il15, Il1r2, Il1rap, Il27ra,
Il2ra, Il2rb, Il6st, Il7, Immt, Impdh1, Impdh2, Inafm1, Inafm2, Inava, Ing2, Ing3, Ing4, Inhbb, Inhca, Inip, Inka2, Ino80, Ino80d, Ino80e, Inpp1, Inpp4b, Inpp5a, Inpp5b, Inpp5d,
Inpp5f, Inpp5k, Insig2, Ints1, Ints10, Ints11, Ints13, Ints14, Ints4, Ints9, Ip6k1, Ip6k3, Ipmk, Ipo13, Ipo4, Ipo5, Ipo7, Ipo8, Iqce, Iqcg, Iqgap3, Iqsec1, Irag2, Irak1, Irak3,
Irf1, Irf2bpl, Irf3, Irf5, Irf7, Irf8, Irf9, Irgm2, Isca1, Isg20l2, Islr2, Isoc2b, Ist1, Isy1, Itga4, Itgal, Itgb3, Itgb4, Itgb5, Itih3, Itpa, Itpk1, Itpkc, Itpr2, Itsn1,
Ivd, Izumo1, Izumo4, Jade1, Jag2, Jak1, Jak3, Jakmip1, Jam3, Jaml, Jarid2, Jazf1, Jcad, Jchain, Jdp2, Jkamp, Jmjd1c, Jmjd6, Jmjd8, Josd2, Jph2, Jpt1, Jpt2, Jrk, Jtb,
Jun, Jup, Kalrn, Kansl1, Kansl2, Kap, Kash5, Kat2b, Kat7, Katna1, Katnal2, Katnb1, Katnbl1, Katnip, Kbtbd11, Kbtbd3, Kbtbd4, Kbtbd7, Kcna10, Kcna3, Kcnab2, Kcng1, Kcng2, Kcng3, Kcnh2,
Kcnip2, Kcnip4, Kcnj12, Kcnj15, Kcnj9, Kcnk2, Kcnk9, Kcnmb3, Kcnmb4, Kcnn1, Kcnn3, Kcnn4, Kcnq2, Kcns1, Kcp, Kctd12, Kctd13, Kctd19, Kctd21, Kctd6, Kctd7, Kctd9, Kdm1b, Kdm4a, Kdm4b,
Kdm5a, Kdm5b, Kdm8, Keap1, Kel, Khsrp, Kiaa0895, Kiaa1522, Kidins220, Kif11, Kif12, Kif13a, Kif14, Kif17, Kif18a, Kif19a, Kif1a, Kif1b, Kif21b, Kif26b, Kif3a, Kif3b, Kif3c, Kif5c, Kif6,
Kif7, Kif9, Kifap3, Kifc1, Kin, Klc1, Klc2, Klf10, Klf11, Klf13, Klf3, Klf7, Klhdc10, Klhdc2, Klhdc8a, Klhdc9, Klhl10, Klhl11, Klhl18, Klhl2, Klhl35, Klhl42, Klrb1, Klrb1b, Klrb1f,
Klrg2, Kmo, Kmt2d, Kmt5a, Kndc1, Knl1, Knstrn, Kpna2, Kpnb1, Kptn, Krabd3, Kremen1, Krit1, Krt16, Krt17, Krt25, Krt4, Krt71, Krtap2-22, Krtcap2, Krtdap, Ktn1, Kyat1, L3hypdh, L3mbtl2,
Lactb2, Lad1, Lalba, Lama5, Lamc1, Lamp1, Lamtor2, Lamtor5, Laptm4a, Laptm5, Large1, Large2, Larp1b, Las1l, Lasp1, Lat2, Lats1, Lbh, Lbr, Lbx2, Lce3e, Lck, Lclat1, Lcmt2, Lcn11,
Lcp1, Lcp2, Ldah, Ldb1, Ldha, Ldlrad4, Lef1, Lenep, Leng8, Leng9, Letm2, Letmd1, Lgals8, Lgals9, Lgi4, Lgr6, Lhfpl5, Lhpp, Lhx3, Lhx6, Lhx9, Lias, Liat1, Lig4, Lilra6,
Lime1, Lims1, Lims2, Lin7c, Lin9, Lingo3, Lins1, Lipa, Lipg, Lipt2, Llgl1, Llgl2, Lman2, Lman2l, Lmbrd1, Lmf1, Lmf2, Lmln, Lmna, Lmo2, Lmo7, Lmtk3, Lnpep, Lnpk, Lonp1,
Lonrf1, Lpar1, Lpar3, Lpcat2b, Lpcat3, Lpgat1, Lpin1, Lrat, Lrba, Lrch4, Lrfn1, Lrfn3, Lrif1, Lrp1, Lrp10, Lrp2bp, Lrp3, Lrp8, Lrpap1, Lrpprc, Lrrc14, Lrrc24, Lrrc28, Lrrc40, Lrrc45,
Lrrc49, Lrrc4b, Lrrc4c, Lrrc55, Lrrc57, Lrrc59, Lrrc63, Lrrc71, Lrrc75a, Lrrc8a, Lrrc8d, Lrrfip1, Lrrfip2, Lrrk1, Lrwd1, Lsg1, Lsm3, Lsm4, Lsm6, Lsm8, Lss, Lta, Lta4h, Ltb, Ltbp2,
Ltbp4, Ltk, Ltv1, Luc7l, Luc7l2, Luc7l3, Lurap1, Ly6e, Ly6g, Ly6g6d, Ly9, Lyar, Lyl1, Lyn, Lypla2, Lyrm1, Lyrm4, Lysmd1, Lysmd2, Lztfl1, Lztr1, Lzts1, Lzts2, M6pr, Mab21l2,
Macf1, Maco1, Macrod1, Macroh2a1, Mad2l1, Mad2l2, Maf1, Mafa, Maff, Mageb3, Maged2, Magoh, Mak16, Mal, Maml3, Man2b1, Man2b2, Man2c1, Manba, Manbal, Mansc1, Map10, Map1a, Map1lc3b, Map2k1,
Map2k2, Map2k6, Map2k7, Map3k3, Map3k4, Map3k8, Map4, Map4k2, Map4k4, Map4k5, Map7d1, Mapda, Mapk14, Mapk4, Mapk6, Mapk8, Mapk8ip1, Mapkap1, Mapkapk2, Mapkapk3, Mapkapk5, Mapre1, Mapre2, Marchf10, Marchf3,
Marchf8, Marchf9, Marcks, Marcksl1, Marf1, Mark2, Mars1, Marveld1, Maskbp3, Mast1, Mast4, Mastl, Matk, Matn3, Matr3, Mavs, Max, Mb, Mbd2, Mbd3, Mbd5, Mbip, Mblac1, Mbnl1, Mbnl2,
Mboat7, Mbtd1, Mbtps1, Mcat, Mccc1, Mccc2, Mcee, Mchr1, Mcl1, Mcm2, Mcm3, Mcm3ap, Mcm6, Mcm7, Mcoln1, Mcoln2, Mcph1, Mcrip1, Mcrip2, Mcu, Mcub, Mdga1, Mdga2, Mdh2, Mdn1,
Mecr, Med16, Med18, Med21, Med24, Med27, Med28, Med30, Med31, Med4, Med6, Med8, Medag, Mef2a, Mef2c, Mef2d, Megf6, Meig1, Meis2, Men1, Mepce, Mest, Metrnl, Mettl1, Mettl15,
Mettl17, Mettl23, Mettl25, Mettl25b, Mettl28, Mettl3, Mex3b, Mex3d, Mfap1a, Mfap1b, Mfap3, Mff, Mfng, Mfsd1, Mfsd11, Mfsd2a, Mgam, Mgat3, Mgat4a, Mgat4b, Mgat5, Mgll, Mgp, Mia3, Mib1,
Mical1, Micall2, Micu3, Midn, Mief2, Mien1, Mier1, Mier2, Mif, Miga2, Milr1, Mims1, Mindy1, Mindy3, Mink1, Mis18a, Mis18bp1, Mitd1, Mkks, Mkrn1, Mks1, Mkx, Mlh3, Mllt11, Mllt6,
Mlph, Mlxipl, Mlycd, Mmachc, Mmadhc, Mmel1, Mmgt2, Mmp11, Mmp21, Mmp24, Mmp9, Mms19, Mms22l, Mnat1, Mnd1, Mns1, Mob1a, Mob2, Mob3a, Mocs1, Mocs2, Mogat1, Mogs, Mon1b, Morn3

Transcription factor: Nbn (nibrin)
